Organism: Mus musculus (genes given as human orthologs)
Source: Harmonizome dataset MPO Gene-Phenotype Associations
Set type: phenotype
Association: gene-phenotype associations from phenotyping studies of knockout mice
Measurement: association by various assays depending on phenotype

Genes (33):
MALT1, ATP11C, ZEB1, IGHM, CD79B, ETS1, SEMA4D, PRKCB, CR2, NFKBID, PIK3AP1, HAX1, CDH17, SFN, CARD11, SIAE, TLR8, IL6ST, CD79A, SPI1, SIGLEC10, ARID3A, BANK1, PLCL2, IKZF1,
BLNK, THEMIS, CD72, BTK, SAMSN1, CD81, DAPP1, AVPR1A

Set: abnormal b-1a b cell morphology
any structural anomaly of the B-1 B cell subset bearing the CD5 surface marker (Mammalian Phenotype Ontology, MP_0008164)
Link: http://www.informatics.jax.org/searches/Phat.cgi?id=MP:0008164
